# positive regulation of podosome assembly (GO:0071803)

Organism: Mus musculus
Source: miEAA, GO Annotations indirect mature

microRNAs (16):
mmu-miR-203-3p, mmu-miR-125b-5p, mmu-miR-133a-3p, mmu-miR-19a-3p, mmu-miR-3572-3p, mmu-miR-155-5p, mmu-miR-26a-5p, mmu-miR-1955-3p, mmu-miR-136-5p, mmu-miR-124-3p, mmu-miR-298-5p, mmu-miR-296-3p, mmu-miR-351-5p, mmu-miR-143-3p, mmu-miR-31-5p, mmu-miR-149-5p
